PNMA8B (Homo sapiens): relations recorded in curated interaction databases

PNMA8B interacts with SRPK2 (BioGRID) [PMID 26167880].